# mitochondrial DNA depletion syndrome 6

Organism: Homo sapiens
Source: Alliance of Genome Resources disease annotations
Evidence codes: IAGP association of genotype and phenotype; IEA electronic annotation

A mitochondrial DNA depletion syndrome that is characterized by infantile onset of progressive liver failure, often leading to death in the first year of life, and has material basis in autosomal recessive inheritance of homozygous or compound heterozygous mutation in the mitochondrial inner membrane protein MPV17 gene on chromosome 2p23.

Associated genes (3):
- MPV17L (MPV17 mitochondrial inner membrane protein like): implicated via orthology, IEA based on SYM1 (Sce)
- MPV17 (mitochondrial inner membrane protein MPV17): implicated, IAGP | implicated via orthology, IEA based on Mpv17 (Dme), SYM1 (Sce)
- MPV17L2 (MPV17 mitochondrial inner membrane protein like 2): implicated via orthology, IEA based on SYM1 (Sce)

Identifier: DOID:0080125
Synonyms: mitochondrial DNA depletion syndrome 6 (hepatocerebral type); MPV17-associated hepatocerebral MDS; MPV17-related hepatocerebral mitochondrial DNA depletion syndrome; MPV17-RELATED MITOCHONDRIAL DNA MAINTENANCE DEFECT; MTDPS6; Navajo familial neurogenic arthropathy
Parent terms: is a autosomal recessive disease; is a mitochondrial DNA depletion syndrome; is a liver disease; is a peripheral nervous system disease; is a Nervous System Heredodegenerative Disorders
